Organism: Homo sapiens
Source: Enrichr library Rummagene signatures
Set type: gene sets mined from supplementary tables of open-access papers
Resource: https://rummagene.com/

Labelled up (163):
FAS, IFNA14, IFNA13, ID2, CSF2, IL4, TNFSF12, BCL6, IKBKB, IFNA17, STING1, IFNA4, TNFRSF1A, IFNA5, KRAS, IFNA6, IFNA7, LEP, FZD9, MOG, NFATC2, IL12A, IL12B, CD28, ARHGAP21,
S100A8, BAX, TLR3, NFKB1, IL15, IRF3, CSF3, JAK2, IFNL2, PRL, VIP, NFKBIA, TLR2, TYROBP, EBI3, STAT3, DNASE2, IRF1, APOE, STAT6, IL10RA, IL17A, IRAK4, TGM2, CD40LG,
NOD2, MAVS, EIF2AK2, DOCK8, IRF4, TREM1, IL21, C5, TLR4, CCR2, PTGER4, NOS2, TGFB1, TBK1, IFNL1, TP53, SPI1, TNFSF12-TNFSF13, IL18, IRF9, IL1A, CEBPB, SOCS1, TNFSF11, TNK1,
KLF2, TLR5, RIGI, JAK1, PARP9, STAT4, DUSP1, IL6R, IL2, CNOT7, ACKR2, KRT17, ITK, IL13, SAMSN1, TRPV4, IRF8, IRF2, CREBBP, IFNA1, IFNA2, TIRAP, PROC, TNF, CAMP,
IL6, IRF5, IL17RA, STAT1, USP18, NR3C1, TRIM24, TNFRSF1B, OSM, TICAM1, PAF1, TAB1, SOCS3, IL7, IFNAR1, IL5, IFNL3, IL1B, IFNB1, F2, CD14, SMARCA4, IL3, TLR7, STAT2,
IFNA8, CHUK, APP, IKBKE, CD44, MAPK1, IRF7, CD40, VIPR1, CSF1, SATB1, TRAF6, IKBKG, IFNA21, IFNA16, MAPK9, IL27, SASH1, NKX2-3, TNFSF10, MYD88, FADD, HMOX1, RIPK2, ETS1,
PARP1, IFNA10, ID3, TLR9, IL10, IFNG, IL1RN, USP41P, RELA, MAP3K7, STAT5A, TRADD, MSR1

Gene set: PMC5312928-ppat.1006155.s012.xlsx-Fig 1B Heat Map data-IPA Upstream Regulators USR Up-Regulated Genes In Feet At The Indicated Times Post Infection
Study: PMC5312928
